Organism: Rattus norvegicus
Source: Rat Genome Database disease ontology annotations
Evidence codes: ISO sequence orthology

Genes annotated directly (1):
- Kcnj13 (potassium inwardly-rectifying channel, subfamily J, member 13): ISO from OMIM

Disease: Leber congenital amaurosis 16
A Leber congenital amaurosis that has material basis in mutation in the KCNJ13 gene on chromosome 2q37.
Identifier: DOID:0110118
Synonyms: LCA16
Parent terms: is a autosomal recessive disease; is a Leber congenital amaurosis
